Organism: Bos taurus
Source: Gene Ontology annotations
Aspect: molecular function
Evidence codes: IEA electronic annotation; ISS sequence or structural similarity

Genes annotated directly (1):
- HSD17B10 (hydroxysteroid 17-beta dehydrogenase 10): enables, IEA; ISS

GO term: chenodeoxycholate 7-alpha-dehydrogenase (NAD+) activity
Catalysis of the reaction: chenodeoxycholate + NAD+ = 7-oxolithocholate + H+ + NADH.
Identifier: GO:0106281
Parent terms: is a steroid dehydrogenase activity, acting on the CH-OH group of donors, NAD or NADP as acceptor
